# PD232993

Organism: Homo sapiens
Source: Probes & Drugs

Targets (9):
- HSD17B10 (hydroxysteroid 17-beta dehydrogenase 10): biochemical pActivity 4.6
- TSHR (thyroid stimulating hormone receptor): biochemical pActivity 4.7
- MAPT (microtubule associated protein tau): biochemical pActivity 4.85
- NPSR1 (neuropeptide S receptor 1): biochemical pActivity 5.0
- HPGD (15-hydroxyprostaglandin dehydrogenase): biochemical pActivity 5.65
- KDM4E (lysine demethylase 4E): biochemical pActivity 4.4
- ALDH1A1 (aldehyde dehydrogenase 1 family member A1): biochemical pActivity 4.95
- TGR: biochemical pActivity 4.95
- RORC (RAR related orphan receptor C): biochemical pActivity 4.45
